# acetyl-CoA biosynthesis (from pyruvate)

Organism: Mus musculus
Source: MouseCyc, ConsensusPathDB

Genes (5):
Dld Pdhb Pdha2 Pdha1 Dlat
